Organism: Homo sapiens
Source: Harmonizome dataset HMDB Metabolites of Enzymes
Set type: metabolite
Association: protein-metabolite associations by manual literature curation
Measurement: association by literature curation

Genes (34):
- APOA1 (apolipoprotein A1)
- APOA4 (apolipoprotein A4)
- APOA5 (apolipoprotein A5)
- APOB (apolipoprotein B)
- APOC3 (apolipoprotein C3)
- APOE (apolipoprotein E)
- CD36 (CD36 molecule (CD36 blood group))
- CEL (carboxyl ester lipase)
- CES1 (carboxylesterase 1)
- CETP (cholesteryl ester transfer protein)
- CPT1A (carnitine palmitoyltransferase 1A)
- CPT1B (carnitine palmitoyltransferase 1B)
- CPT2 (carnitine palmitoyltransferase 2)
- DGAT1 (diacylglycerol O-acyltransferase 1)
- DGAT2 (diacylglycerol O-acyltransferase 2)
- LIPA (lipase A, lysosomal acid type)
- LIPC (lipase C, hepatic type)
- LIPE (lipase E, hormone sensitive type)
- LIPF (lipase F, gastric type)
- LIPG (lipase G, endothelial type)
- LPL (lipoprotein lipase)
- MGLL (monoglyceride lipase)
- MOGAT1 (monoacylglycerol O-acyltransferase 1)
- MOGAT2 (monoacylglycerol O-acyltransferase 2)
- MOGAT3 (monoacylglycerol O-acyltransferase 3)
- MTTP (microsomal triglyceride transfer protein)
- P4HB (prolyl 4-hydroxylase subunit beta)
- PLB1 (phospholipase B1)
- PNLIP (pancreatic lipase)
- PNLIPRP1 (pancreatic lipase related protein 1)
- PNLIPRP2 (pancreatic lipase related protein 2 (gene/pseudogene))
- PNPLA3 (patatin like domain 3, 1-acylglycerol-3-phosphate O-acyltransferase)
- PNPLA4 (patatin like domain 4, phospholipase and triacylglycerol lipase)
- SLC27A1 (solute carrier family 27 member 1)

Gene set: TG(20:1(11Z)/18:1(9Z)/20:1(11Z))
Link: http://www.hmdb.ca/metabolites/HMDB50490
